Gene set: inorganic cation import across plasma membrane (GO:0098659)
Species: Danio rerio
Database: FishEnrichr library GO Biological Process 2018
Set type: genes annotated to a Gene Ontology biological process

Genes (12):
- slc9a2 (solute carrier family 9 member 2)
- slc9a8 (solute carrier family 9 member 8)
- fam155a
- ca2 (carbonic anhydrase 2)
- slc9a6b (solute carrier family 9 member 6b)
- slc9a5 (solute carrier family 9 member A5)
- slc9a7 (solute carrier family 9 member 7)
- p2rx7 (purinergic receptor P2X, ligand-gated ion channel, 7)
- ca15a (carbonic anhydrase XVa)
- slc9a6a (solute carrier family 9 member A6a)
- nherf1a (NHERF family PDZ scaffold protein 1a)
- nalf2 (NALCN channel auxiliary factor 2)
